Gene list: MP_URINARY_BLADDER_HYPOPLASIA
Species: Mus musculus
Database: MSigDB 2026.2.Mm, Mammalian Phenotype Ontology
Description: decrease in the number of normal cells in normal arrangement in the urinary bladder, typically resulting in decreased size
Exact source: MP:0003617

Members (5):
- 4933434E20Rik
- Chtop (chromatin target of PRMT1)
- Hoxa13 (homeobox A13)
- Maz (MYC-associated zinc finger protein (purine-binding transcription factor))
- Sh3pxd2a (SH3 and PX domains 2A)
